# SRSF1 (serine and arginine rich splicing factor 1)

Organism: Homo sapiens
Source: TransmiR v3, ChIP-seq

Level 1: binding at a predicted promoter (28):
- hsa-mir-10396a
- hsa-mir-10401
- hsa-mir-1301
- hsa-mir-1302-10
- hsa-mir-1302-3
- hsa-mir-1538
- hsa-mir-2467
- hsa-mir-3143
- hsa-mir-3648-1
- hsa-mir-3648-2
- hsa-mir-4292
- hsa-mir-4440
- hsa-mir-4441
- hsa-mir-4503
- hsa-mir-4515
- hsa-mir-455
- hsa-mir-4757
- hsa-mir-4785
- hsa-mir-5188
- hsa-mir-6529
- hsa-mir-663a
- hsa-mir-6721
- hsa-mir-6724-1
- hsa-mir-6724-3
- hsa-mir-6775
- hsa-mir-6833
- hsa-mir-6859-2
- hsa-mir-6871

Level 2: binding at a promoter supported by high-throughput data (19):
hsa-mir-6859-3 hsa-mir-6812 hsa-mir-7851 hsa-mir-3173 hsa-mir-3128 hsa-mir-5001 hsa-mir-130b hsa-mir-4485 hsa-mir-5089 hsa-mir-1236 hsa-mir-4642 hsa-mir-6843 hsa-mir-6877 hsa-mir-4784 hsa-mir-600 hsa-mir-1292 hsa-mir-301b hsa-mir-4448 hsa-mir-142
